Taf1c (TATA-box binding protein associated factor, RNA polymerase I, C)
Mus musculus, RegNetwork

Targets (19):
- Cavin1 (caveolae associated 1)
- Ccnh (cyclin H)
- Cdk7 (cyclin dependent kinase 7)
- Ercc2 (excision repair cross-complementing rodent repair deficiency, complementation group 2)
- Ercc3 (excision repair cross-complementing rodent repair deficiency, complementation group 3)
- Ercc6 (excision repair cross-complementing rodent repair deficiency, complementation group 6)
- Gtf2h3 (general transcription factor IIH, polypeptide 3)
- Gtf2h4 (general transcription factor II H, polypeptide 4)
- Mnat1 (menage a trois 1)
- Polr1a (polymerase (RNA) I polypeptide A)
- Polr1b (polymerase (RNA) I polypeptide B)
- Polr1c (polymerase (RNA) I polypeptide C)
- Polr2h (polymerase (RNA) II (DNA directed) polypeptide H)
- Polr2k (polymerase (RNA) II (DNA directed) polypeptide K)
- Rrn3 (RRN3 RNA polymerase I transcription factor homolog (yeast))
- Taf1a (TATA-box binding protein associated factor, RNA polymerase I, A)
- Taf1b (TATA-box binding protein associated factor, RNA polymerase I, B)
- Tbp (TATA box binding protein)
- Ttf1 (transcription termination factor, RNA polymerase I)
